Set: PC(16:1(9Z)/20:2(11Z,14Z))
Species: Homo sapiens
Database: Harmonizome dataset HMDB Metabolites of Enzymes
Link: http://www.hmdb.ca/metabolites/HMDB08012
Set type: metabolite
Association: protein-metabolite associations by manual literature curation
Measurement: association by literature curation

Genes (77):
- PCTP (phosphatidylcholine transfer protein)
- PLA2G6 (phospholipase A2 group VI)
- PLA2G12B (phospholipase A2 group XIIB)
- ATP8B4 (ATPase phospholipid transporting 8B4 (putative))
- PEBP1 (phosphatidylethanolamine binding protein 1)
- PLCD3 (phospholipase C delta 3)
- LPCAT2 (lysophosphatidylcholine acyltransferase 2)
- ATP11C (ATPase phospholipid transporting 11C (ATP11C blood group))
- SGMS1 (sphingomyelin synthase 1)
- ATP11A (ATPase phospholipid transporting 11A)
- APOA5 (apolipoprotein A5)
- PLD1 (phospholipase D1)
- PLD2 (phospholipase D2)
- ATP8A2 (ATPase phospholipid transporting 8A2)
- ATP8B3 (ATPase phospholipid transporting 8B3)
- PLSCR2 (phospholipid scramblase 2)
- ATP8B1 (ATPase phospholipid transporting 8B1)
- PLA2G1B (phospholipase A2 group IB)
- ATP10A (ATPase phospholipid transporting 10A (putative))
- ATP11B (ATPase phospholipid transporting 11B (putative))
- PLSCR4 (phospholipid scramblase 4)
- PLA2G12A (phospholipase A2 group XIIA)
- PLA2G4B (phospholipase A2 group IVB)
- PCYT1B (phosphate cytidylyltransferase 1B, choline)
- PLA2G4E (phospholipase A2 group IVE)
- PLA2G5 (phospholipase A2 group V)
- PLD3 (phospholipase D family member 3)
- PLSCR3 (phospholipid scramblase 3)
- PLSCR5 (phospholipid scramblase family member 5)
- SCGB1A1 (secretoglobin family 1A member 1)
- PLA2G4D (phospholipase A2 group IVD)
- BDH1 (3-hydroxybutyrate dehydrogenase 1)
- PITPNB (phosphatidylinositol transfer protein beta)
- PEBP4 (phosphatidylethanolamine binding protein 4)
- PITPNM1 (phosphatidylinositol transfer protein membrane associated 1)
- PTDSS1 (phosphatidylserine synthase 1)
- PITPNA (phosphatidylinositol transfer protein alpha)
- CHPT1 (choline phosphotransferase 1)
- PLSCR1 (phospholipid scramblase 1)
- PLA2G4F (phospholipase A2 group IVF)
- ATP8B2 (ATPase phospholipid transporting 8B2)
- LCAT (lecithin-cholesterol acyltransferase)
- PLA2G2E (phospholipase A2 group IIE)
- CHKA (choline kinase alpha)
- PLB1 (phospholipase B1)
- PLA2G2F (phospholipase A2 group IIF)
- CEPT1 (choline/ethanolamine phosphotransferase 1)
- MOGAT2 (monoacylglycerol O-acyltransferase 2)
- LYPLA2 (lysophospholipase 2)
- ATP9A (ATPase phospholipid transporting 9A)
- PITPNM3 (PITPNM family member 3)
- PCYT1A (phosphate cytidylyltransferase 1A, choline)
- ATP10D (ATPase phospholipid transporting 10D (putative))
- PITPNM2 (phosphatidylinositol transfer protein membrane associated 2)
- PNPLA6 (patatin like domain 6, lysophospholipase)
- PLA2G4C (phospholipase A2 group IVC)
- PLA2G2A (phospholipase A2 group IIA)
- LPCAT1 (lysophosphatidylcholine acyltransferase 1)
- PLA2G10 (phospholipase A2 group X)
- ATP8A1 (ATPase phospholipid transporting 8A1)
- PEMT (phosphatidylethanolamine N-methyltransferase)
- PLD6 (phospholipase D family member 6)
- PLA2G4A (phospholipase A2 group IVA)
- PLA2G15 (phospholipase A2 group XV)
- LYPLA1 (lysophospholipase 1)
- ATP10B (ATPase phospholipid transporting 10B (putative))
- SGMS2 (sphingomyelin synthase 2)
- ARFGAP1 (ARF GTPase activating protein 1)
- LPCAT3 (lysophosphatidylcholine acyltransferase 3)
- LRAT (lecithin retinol acyltransferase)
- PLA2G2D (phospholipase A2 group IID)
- PLA2G2C (phospholipase A2 group IIC)
- CLC (Charcot-Leyden crystal galectin)
- ABCB4 (ATP binding cassette subfamily B member 4)
- PLA2G3 (phospholipase A2 group III)
- PLTP (phospholipid transfer protein)
- PLD4 (phospholipase D family member 4)
